Relations of Homo sapiens ZSWIM5 in curated interaction databases, through Pathway Commons

ZSWIM5 interacts with CDC42 (BioGRID) [PMID 26496610]; HNRNPH2 (BioGRID) [PMID 26496610]; VIRMA (BioGRID) [PMID 29507755]; ZWINT (BioGRID) [PMID 26496610].